Phenotype: normal DNA recombination frequency at subtelomeric heterochromatin
Species: Schizosaccharomyces pombe
Database: PomBase single-locus phenotype annotations
Description: A regulation phenotype in which the frequency of DNA recombination is normal (i.e. indistinguishable from wild type) in subtelomeric regions.
Identifier: FYPO:0005541
Synonyms: normal DNA recombination frequency at subtelomere; normal DNA recombination frequency at subtelomeric heterochromatin during vegetative growth
Parent terms: is a normal cellular process during vegetative growth

Genes whose perturbation gives this phenotype (1):
- ter1 (ncRNA): ter1-STEloop (nucleotide_mutation, Overexpression, gel electrophoresis) PMID:26305931
